# RUNX3

Organism: Homo sapiens
Source: miEAA, NPInter mature

microRNAs (2):
hsa-miR-130a-3p, hsa-miR-495-3p
